# PMC6060254 F1

Organism: Homo sapiens
Source: Enrichr library PFOCR Pathways 2023
Set type: genes read from a pathway figure of a published paper
Resource: https://pfocr.wikipathways.org/

Genes (34):
- IFIT1BL1
- OAS1 (2'-5'-oligoadenylate synthetase 1)
- ISG15 (ISG15 ubiquitin like modifier)
- IFITM3 (interferon induced transmembrane protein 3)
- JAK1 (Janus kinase 1)
- CGAS (cyclic GMP-AMP synthase)
- IRF9 (interferon regulatory factor 9)
- TBK1 (TANK binding kinase 1)
- TLR3 (toll like receptor 3)
- OAS1A
- TLR8 (toll like receptor 8)
- CMPK2 (cytidine/uridine monophosphate kinase 2)
- OASL (2'-5'-oligoadenylate synthetase like)
- BST2 (bone marrow stromal cell antigen 2)
- IFI6 (interferon alpha inducible protein 6)
- GBP1 (guanylate binding protein 1)
- TYK2 (tyrosine kinase 2)
- MYD88 (MYD88 innate immune signal transduction adaptor)
- IFIT3 (interferon induced protein with tetratricopeptide repeats 3)
- RSAD2 (radical S-adenosyl methionine domain containing 2)
- IRF7 (interferon regulatory factor 7)
- JAK2 (Janus kinase 2)
- IRF3 (interferon regulatory factor 3)
- OAS1G
- STAT2 (signal transducer and activator of transcription 2)
- IFIT1BL2
- IFIT1 (interferon induced protein with tetratricopeptide repeats 1)
- IFIT3B
- MAVS (mitochondrial antiviral signaling protein)
- USP18 (ubiquitin specific peptidase 18)
- STAT3 (signal transducer and activator of transcription 3)
- MX1 (MX dynamin like GTPase 1)
- IFITM1 (interferon induced transmembrane protein 1)
- TLR7 (toll like receptor 7)

Study: PMC6060254
